GO term: cytidine deaminase activity
Species: Xenopus laevis
Database: Gene Ontology annotations
Description: Catalysis of the reaction: cytidine + H+ + H2O = uridine + NH4 and deoxycytidine + H+ + H2O = deoxyuridine + NH4+.
Identifier: GO:0004126
Synonyms: (deoxy)cytidine deaminase activity
Parent terms: is a hydrolase activity, acting on carbon-nitrogen (but not peptide) bonds, in cyclic amidines; is a deaminase activity
Aspect: molecular function
Evidence codes: IEA electronic annotation

Genes annotated directly: enables, IEA (5):
- aicda.L (activation-induced cytidine deaminase L homeolog)
- aicda.S (activation-induced cytidine deaminase S homeolog)
- cda.L (cytidine deaminase L homeolog)
- cda.S (cytidine deaminase S homeolog)
- cdadc1.S (cytidine and dCMP deaminase domain containing 1 S homeolog)
